Organism: Homo sapiens
Source: Harmonizome dataset Rummagene Transcription Factor Associations 2026
Set type: transcription factor
Association: gene-transcription factor associations from automated text-mining of biomedical literature
Measurement: association by text-mining

Genes (197):
PCBP3, PTK7, ACACA, ACOXL, RBMS1, EPHA5, PLCXD3, SYT9, DLGAP2, DCC, NWD2, PLCB1, NRXN3, OXR1, SYT1, SH3RF3, VAV3, ADAMTS17, DLGAP1, RAP1GDS1, ANK1, WSB1, TMCC3, PEX5L, KCTD16,
NCOA1, KIRREL3, EPHB1, SORCS2, AJAP1, HS6ST3, GRIK3, SEMA3E, ADARB2, KLF12, DACH1, SLC6A1, THSD7A, SAMD4A, FAT3, SATB1, HECTD1, TSPAN5, SLC7A2, NPPC, TNR, NELL2, CAP2, PHIP, GPC5,
TCERG1L, NETO1, TSHZ2, SLCO3A1, ATP2B1, MAN1A1, TOX3, DCLK3, BAZ2B, PCDH9, GAD1, SNTG1, GREM2, MGLL, NLGN1, CTTNBP2, CNTN6, DAB1, C8orf34, COLGALT2, TMEM108, OSBPL6, PPP2R2B, CUX2, COBL,
KCNH8, PAX2, THRB, RUNX1T1, TACR1, CABP1, SPHKAP, PDE11A, KCNH5, GAD2, ROR1, DNER, FRMD5, VSNL1, TRPM3, SYT6, COL5A2, CNTNAP4, CSMD2, SEMA6D, ELMO1, PLEKHA7, STAC, RIMS2, NRP1,
FNDC3A, JAK1, NEGR1, SEZ6L, FRMPD3, HDAC9, LRRN1, PIP5K1B, RORB, PDZD2, EPB41L2, RREB1, EVI5, FAM184A, BACH2, FBN2, HTR2C, ALK, PRMT8, CACNA2D3, NCALD, SLC35F4, CHD5, TMEM132C, DSCAML1,
TMEM132D, UNC80, SGCD, RBMS3, SMARCA2, ERBB4, ZFPM2, CPNE9, GRM5, ITM2C, COL11A1, ZMAT4, UNC13C, PEAK1, PHACTR3, MTCL1, IL1RAP, SPOCK1, PDZRN3, CNTNAP2, SYNPR, NXPH1, GABRG3, HECW2, LUC7L2,
PREX2, ZBTB20, GRB10, PDE8B, OSBPL10, PKNOX2, ARHGAP24, HIVEP2, SLC24A4, BRINP2, ARPP21, CHD7, MRAS, CLMP, PPM1E, MSI2, ABLIM1, ATP8A1, DGKH, PTPRK, ITGA6, PCSK2, NTM, RIT2, XKR4,
HS3ST5, MGAT5, TMEFF2, NTNG1, SLC24A2, DPF3, PRKG1, GPR158, PARD3B, HLF, PLD1, KCNAB1, ACER3, RPS6KA3, CDH6, PDE4D, FMN1, GRAMD1B, ZNF804A, NTN1, IQSEC3, INPP4B

Gene set: PMC11801220-NIHMS2038999-supplement-16.xlsx-Exc-SKOR2-gene_SKOR2
Study: PMC11801220
